# activin receptor complex

Organism: Homo sapiens
Source: Gene Ontology annotations
Aspect: cellular component
Evidence codes: IBA biological aspect of ancestor; IDA direct assay

A protein complex that acts as an activin receptor. Heterodimeric activin receptors, comprising one Type I activin receptor and one Type II receptor polypeptide, and heterotrimeric receptors have been observed.

Genes annotated directly (3):
- ACVR1 (activin A receptor type 1): part of, IDA PMID:8242742
- ACVR1B (activin A receptor type 1B): part of, IDA PMID:12665502; IBA
- ACVR1C (activin A receptor type 1C): part of, IDA PMID:15531507; IBA

Genes annotated directly: part of, IBA (4):
ACVR2A ACVR2B TGFBR1 TGFBR2

Identifier: GO:0048179
Parent terms: is a plasma membrane signaling receptor complex; is a serine/threonine protein kinase complex
